# CGNL1

Organism: Homo sapiens
Source: miEAA, NPInter mature

microRNAs (14):
hsa-miR-1256, hsa-miR-125a-3p, hsa-miR-1265, hsa-miR-130b-3p, hsa-miR-139-3p, hsa-miR-16-1-3p, hsa-miR-219a-1-3p, hsa-miR-3127-5p, hsa-miR-3148, hsa-miR-4782-3p, hsa-miR-548d-3p, hsa-miR-6766-3p, hsa-miR-744-3p, hsa-miR-95-3p
